guanosine deoxyribonucleotides de novo biosynthesis
Homo sapiens, Biocyc, Enrichment Map gene sets

Identifier: PWY-7226

Genes (10):
RRM2B, NME4, NME1, NME2, NME7, NME6, RRM2, NME3, RRM1, NME5
